PFOCR Pathways 2023
Organism: Homo sapiens
Source: Enrichr
Each entry lists genes read from a pathway figure of a published paper.

## PMC3998120 F4
Genes: SRC, CXCR4, VCAM1, CYTIP, VEGFA

## PMC5843405 F3
Genes: SMAD3, SMAD2, SMAD4, TNF, TGFBR1

## PMC3998841 F2
Genes: CASP9, CASP6, CASP10, BAX, CASP3, TNF, BID

## PMC3999155 F6
Genes: MAVS, TBK1, IRF3, TRAF3, OTUB1

## PMC3999257 F4
Genes: PRKCH, THEM4, UXS1, STMN2, REL, ELK1, NFKB1, PRKACA

## PMC4770774 F9
Genes: IGFBP5, BCL3, KLHL4, MSC, IGF1R

## PMC4000238 F1
Genes: PTH, JUN, APC, PTH1R, ROR2, ROR1, RUNX2

## PMC4000238 F2
Genes: COL2A1, PTH, IHH, SOX9, RUNX2

## PMC4000931 F2
Genes: SMAD3, SMAD2, SMAD4, SMAD7, SMAD6, TGFBR2

## PMC4001054 F1
Genes: DLX1, DLX2, MECP2, SHH, DLX5, DLX6, NEUROG1

## PMC4001725 F2
Genes: SRC, EGF, IGF1, MTOR, HRG

## PMC4001841 F1
Genes: SRC, GSK3B, BAD, PI3, PDK1, MTOR, MDM2

## PMC4002662 F2
Genes: RELA, TRAF5, TRAF6, TRAF1, TRAF2, EGFR

## PMC3376488 F6
Genes: ATF2, JUN, TRAF6, IRF3, FADD, TAB2, TLR3

## PMC4002915 F2
Genes: IL17A, IL17RA, GSK3B, TRAF6, TRAF3, JAK1, IL17RC

## PMC4003375 F1
Genes: LYN, SYK, BAD, CD19, BTK, GRB2, PDK1, FOXO1

## PMC4003416 F2
Genes: MYC, AKT2, BAX, ATM, ATR, MDM2

## PMC4003867 F1
Genes: IL22, STAT1, STAT3, IL22B, TYK2, JAK1

## PMC4007780 F1
Genes: SMAD3, AR, SMAD2, TG, SMAD4, SMURF2, TRAP1

## PMC6953127 F1
Genes: ATG3, WIPI2, ULK2, ATG7, ATG12

## PMC6002803 F1
Genes: RHEB, PTEN, TSC2, TSC1, PDK1

## PMC4009476 F1
Genes: SMAD3, SMAD2, GSK3B, SMAD4, ILK, TIMP1

## PMC8037152 F1
Genes: CXCL12, CXCR4, MILL2, CD47, MSC, MICA, MICB, CD200

## PMC4010202 F2
Genes: SP1, CXCR4, BDNF, MMP9, MSC

## PMC4011321 F8
Genes: ATF2, MYD88, SYK, TRAF6, IRAK1, PDK1, TLR4, TLR3

## PMC4011959 F3
Genes: ATG3, ATG10, ATG7, ATG5, ATG12

## PMC4012154 F1
Genes: MYD88, SYK, IRAK4, TREM2, CDC42

## PMC4012266 F2
Genes: ATG3, ATG10, ATG7, MTOR, ATG5, ATG12

## PMC3593299 F1
Genes: PINK1, LRRK2, UCP2, TFAM, ULK1, ATG7, MTOR, GHSR

## PMC4013180 F3
Genes: GSK3B, IRS2, HGF, PDX1, CAMK4, EGFR

## PMC4013402 F1
Genes: SLC5A1, GLS, PDK1, SLC7A1, HK2

## PMC4013419 F1
Genes: MYCN, SHH, SMO, SUFU, GLI2, GLI1, GLI3

## PMC6514907 F1
Genes: CDK6, SUMO1, PIAS1, PIAS3, SENP1, SAE1

## PMC4013649 F7
Genes: CD40, TRAF6, IRAK1, IRAK4, TLR4

## PMC7555565 F5
Genes: ATF2, JUN, DAXX, IRS1, GAB1, GRB2, ELK1, DUSP8

## PMC4014913 F2
Genes: IRS1, ELOVL6, IRS2, FAS, MTOR, LPA

## PMC4016161 F1
Genes: FES, SDHD, SDHB, SDHC, SDHA

## PMC6961892 F7
Genes: TRHR, TRH, MSX1, PITX1, SF1, CGA, GATA2, TSHB

## PMC3693462 F1
Genes: RAD51C, FAAP20, USP1, BRCA1, BRCA2, PALB2, FAAP100

## PMC4019002 F1
Genes: INSR, BAD, IDE, IGF1, PDK1, ELK1, PDK2

